Organism: Homo sapiens
Source: ChEA3 tissue library, circulatory
Content: genes co-expressed with the factor in samples of this tissue

Co-expressed genes (300):
CCDC30 ZNF529 AGO3 ZNF37BP KANSL1L ZNF224 INO80D ZNF445 ZNF780A CDKL5 ASPA ZNF891 CTD-2311M21.2 ZBTB20 PTBP2 C4BPB ZNF37A UBN2 CTD-2554C21.2 ZNF562 ZNF780B MTO1 CCDC125 ZNF347 ZBTB37
ZNF506 SHPRH AL023806.1 RP11-455G16.1 ZNF611 SMAD2 ZNF440 CATSPER2 SPATA6L GABPB2 MAGI2 ZNF383 KIAA0825 EYS CCDC171 ZNF431 GLB1L3 BMS1P1 RP11-33B1.1 ZNF264 SLC35A3 FGF13 ZNF667 LHFPL5 TBL1XR1
ZNF788P ZDHHC15 PDE6A EFCAB6 ZNF91 CYB5R5 STK33 N4BP2L2 ZFP14 ZNF280D TIGD1 KCNV1 ZNF670-ZNF695 SSBP2 RP11-307A17.2 ERVW-1 POLR1HASP FBXL4 KLRD1 PPM1A HELB HLA-DQA1 ASB3 POU5F2 MUC20
DDHD1 PCDHA4 CAPS2 PHC3 TAS2R30 AP3B2 ADCY2 GALR1 MTRFR FAM47E TRAPPC3L ZNF814 GPATCH2L SCAI EFCAB13 ATXN3 NXNL2 TRMT9B CYB5R4 IGFL4 OLA1P3 CCDC66 BRWD1 ZNF382 ZNF493
RP11-504P24.3 SERPINA10 ZNF844 USF3 CLN5 PLEKHA5 SLC27A5 MKLN1 ZNF141 MBD5 ACSBG1 INPP5B TCEANC2 GPR155 ZNF154 WHAMMP3 RPAP2 CARF PUS7L ZBTB25 WFDC1 RP11-386I23.1 STARD9 PFN1P2 GOLGA2P5
AKR1B15 PTEN STK3 ARIH1 KMT2C SCAND2P GADL1 ANGEL2 UNC80 MGAT4C PGBD2 ADH4 RP11-226E21.4 NOPCHAP1 MCF2L2 ATAD2B KRABD5 TMC2 ZNF708 DELEC1 ZBTB44 KLF8 MYO9A AC024560.3 SMAD4
ZNF233 FTO ZNF44 ZNF774 TMEM236 IYD TEX9 RP11-646I6.3 LCLAT1 C12orf76 CTCFL DPY19L2P2 ALG10B TTC34 RP11-453N18.1 RBM12B PIAS2 WTIP ZNF471 FAM227A THAP6 CA5B BAZ2B FAM221A CCDC122
MDM4 BCLAF3 KIAA2012 CFAP69 ACSM2A ANKRD20A19P ODF2L HACE1 KIR3DX1 SRGAP3 CSMD3 SYT15 B4GALNT2 C4orf36 LRIG2 EFHC1 TPH2 POLK ZEB2 ZNF566 RGMA ZNF480 CARINH FAM241A EPPIN
ARID2 AC008072.1 UTS2B ZNF793 SLC35E3 RASEF ZNF568 ZNF283 DMAC2L DYNAP ZNF621 ATP10B VNN3P RP11-9J18.1 ANKLE1 ZNF555 BLOC1S6 CFLAR SFT2D2 GK5 ZNF439 ZNF548 TTC39B INTS6 DLEU1
PTGR2 ZC3H11D SLC71A3P S100PBP HAPSTR1 RP11-308D16.2 AP4S1 ALG11 CCDC7 PATL2 TMEM116 ZNF675 TNRC6B KATNAL2 LINC02898 SAG RP11-124L9.2 HLA-L FBXL20 BRAF LYRM7 SLC14A2 ZNF638 LRRTM2 PRDM5
PPP2R2B FBXO24 RP11-1023L17.1 CD38 SLC25A16 MMS22L REPS2 NHLRC2 PPP5D1P TMEM45A CPLANE1 NUDT16L2P ANKRD10 ARID1B L2HGDH POC1B HTN1 INTU RP11-153M7.3 SUZ12P1 SPEF2 RORA LRCH3 GRIA1 RP11-484L7.2
PRDM7 APOL4 ZNF736 RPS6KA5 NEDD4 ACSM2B OPHN1 SNX13 CYP46A1 RDH16 MRPL42 OMG SCART1 TBC1D32 ZDHHC17 ZNF587 B3GAT1 ELF2 AC073333.1 SMG1 XRCC2 ZNF791 POU2F1 CHD9 FAM151B

Transcription factor: ZNF546 (zinc finger protein 546)
